Compounds and their targets, DrugCentral
Organism: Homo sapiens

sultopride: DRD2 (pKi 8.571; gpcr); DRD3 (pKi 8.42; gpcr)
clotiapine: DRD2 (pKi 9.31; gpcr)
thioproperazine: DRD2 (pKi 9.347; gpcr); DRD3 (pKi 8.921; gpcr)
sulforidazine: DRD2 (pKi 9.611; gpcr); DRD3 (pKi 9.155; gpcr)
moperone: DRD2 (pKi 9; gpcr); DRD3 (pKi 9.5; gpcr); DRD4 (pKi 8.134; gpcr)
nemonapride: DRD3 (antagonist; pKi 9.3; gpcr); DRD4 (pKd 9.68; gpcr)
amifostine: DRD3 (pKi 6.184; gpcr); ALPL (enzyme)
biriperone: DRD3 (pKi 7.96; gpcr)
mosapramine: DRD4 (pKi 10.52; gpcr)
prucalopride: DRD4 (pKi 5.629; gpcr); HTR3A (pKi 5.4; ion channel); HTR4 (agonist; mechanism of action; pKi 8.6; gpcr)
macitentan: EDNRA (antagonist; mechanism of action; pIC50 9.301; gpcr); EDNRB (antagonist; mechanism of action; pIC50 6.408; gpcr)
sitaxentan: EDNRA (antagonist; mechanism of action; pKi 9.37; gpcr); EDNRB (antagonist; pIC50 5.01; gpcr)
sulfathiazole: EDNRA (pIC50 4.161; gpcr)
sulfisoxazole acetyl: EDNRA (pIC50 6.11; gpcr); EDNRB (pIC50 4.62; gpcr)
exisulind: EDNRA (pKi 5.217; gpcr); MAPK1 (pIC50 4.859; kinase)
ambrisentan: EDNRB (antagonist; pKi 6.98; gpcr); EDNRA (antagonist; mechanism of action; pKi 9.65; gpcr)
tazemetostat: EED (pIC50 8.7; unclassified); EZH1 (inhibitor; pIC50 6.41; enzyme); EZH2 (inhibitor; mechanism of action; pIC50 7.96; enzyme)
panitumumab: EGFR (agonist; mechanism of action; pKd 10.3; kinase)
cetuximab: EGFR (antibody binding; mechanism of action; pKd 9.41; kinase)
necitumumab: EGFR (antibody binding; mechanism of action; pKd 9.49; kinase)
icotinib: EGFR (inhibitor; mechanism of action; pIC50 8.699; kinase)
bacitracin: EGFR (pIC50 5.269; kinase); LCK (pIC50 5.716; kinase)
chromic chloride: EGFR (pIC50 5.53; kinase); FYN (pIC50 5.76; kinase)
selumetinib: EGFR (pKd 5.66; kinase); MAP2K1 (inhibitor; mechanism of action; pIC50 7.85; kinase); MAP2K2 (inhibitor; mechanism of action; pIC50 7.85; kinase)
daprodustat: EGLN1 (inhibitor; mechanism of action; pIC50 8.46; enzyme); EGLN2 (inhibitor; mechanism of action; pIC50 8.14; enzyme); EGLN3 (inhibitor; mechanism of action; pIC50 8.26; enzyme)
enarodustat: EGLN1 (inhibitor; mechanism of action; pKi 7.8; enzyme); EGLN2 (inhibitor; mechanism of action; pKi 7.21; enzyme); EGLN3 (inhibitor; mechanism of action; pKi 7; enzyme)
fumaric acid: EGLN1 (pIC50 4.72; enzyme)
succinic acid: EGLN1 (pIC50 5.52; enzyme); SUCNR1 (agonist; pEC50 4.7; gpcr)
sivelestat: ELANE (mechanism of action; pKi 6.7; enzyme); PRTN3 (pIC50 6.47; enzyme)
sodium lauryl sulfate: EPHX2 (pIC50 5.26; enzyme)
triclocarban: EPHX2 (pIC50 7.89; enzyme); EPHX1 (pIC50 6.92; enzyme)
epoetin theta: EPOR (agonist; mechanism of action; membrane receptor)
darbepoetin alfa: EPOR (agonist; mechanism of action; membrane receptor)
epoetin beta: EPOR (agonist; mechanism of action; membrane receptor)
methoxy polyethylene glycol-epoetin beta: EPOR (agonist; mechanism of action; membrane receptor)
epoetin zeta: EPOR (agonist; mechanism of action; membrane receptor)
peginesatide: EPOR (agonist; mechanism of action; pIC50 10.43; membrane receptor)
epoetin alfa: EPOR (agonist; mechanism of action; pIC50 11.15; membrane receptor)
margetuximab: ERBB2 (antagonist; mechanism of action; pKd 8.55; kinase); FCGR3A (antagonist; mechanism of action; pKd 7.05; membrane receptor)
pertuzumab: ERBB2 (antibody binding; mechanism of action; kinase)
